detection of wounding
Drosophila melanogaster, Gene Ontology annotations

The series of events by which an injury stimulus is received and converted into a molecular signal.

Identifier: GO:0014822
Synonyms: detection of injury
Parent terms: is a detection of external stimulus; is a response to wounding
Aspect: biological process
Evidence codes: IMP mutant phenotype

Genes annotated directly (1):
- CG15515 (uncharacterized protein): involved in, IMP PMID:41045928
